Organism: Homo sapiens
Source: Harmonizome dataset Pathway Commons Protein-Protein Interactions
Set type: interacting protein
Association: protein-protein associations from low-throughput or high-throughput protein-protein interaction data
Measurement: association by data aggregation

Genes (23):
CASK, DHRSX, HNF1A, MUC1, MUC12, MUC13, MUC15, MUC16, MUC17, MUC19, MUC2, MUC20, MUC21, MUC3A, MUC3B, MUC4, MUC5AC, MUC5B, MUC6, MUC7, MUCL1, RBM18, SNUPN

Gene list: GCNT3
glucosaminyl (N-acetyl) transferase 3, mucin type. This gene encodes a member of the N-acetylglucosaminyltransferase family. The encoded protein is a beta-6-N-acetylglucosamine-transferase that catalyzes the formation of core 2 and core 4 O-glycans on mucin-type glycoproteins.[provided by RefSeq, Apr 2009] (NCBI Entrez Gene Database, 9245)
Link: http://www.ncbi.nlm.nih.gov/gene/9245
